Organism: Homo sapiens
Source: Harmonizome dataset GO Biological Process Annotations 2015
Set type: biological process

Genes (2893):
AAAS, AANAT, ABCB6, ABLIM2, ABLIM3, ABRA, ABT1, ACACA, ACACB, ACAD8, ACADM, ACER1, ACER2, ACER3, ACOT7, ACTL6A, ACTL6B, ACTR5, ACTR8, ADA, ADA2, ADCY1, ADCY10, ADCY2, ADCY3,
ADCY4, ADCY5, ADCY6, ADCY7, ADCY8, ADCY9, ADIRF, ADK, ADM, ADNP, ADNP2, ADORA2A, ADRM1, ADSL, ADSS1, ADSS2, AEBP1, AEBP2, AFF3, AFF4, AFMID, AGMAT, AGO1, AGO2, AHR,
AHRR, AIRE, AJUBA, AK1, AK2, AK3, AK5, AK7, AK8, AK9, AKIRIN2, AKNA, AKT1, ALAD, ALAS1, ALAS2, ALDH7A1, ALDH9A1, ALDOA, ALKBH4, ALX1, ALX3, ALX4, ALYREF, AMD1,
AMPD1, AMPD2, AMPD3, ANG, ANK1, ANP32A, APBB1, APEX1, APRT, AQP1, AR, ARG1, ARG2, ARGFX, ARGLU1, ARHGAP22, ARHGAP35, ARID1A, ARID1B, ARID2, ARID3A, ARID3B, ARID3C, ARID4A, ARID4B,
ARID5A, ARID5B, ARNT, ARNT2, ARRB1, ARRB2, ARX, ASCC1, ASCC2, ASCC3, ASCL1, ASCL2, ASCL3, ASCL4, ASF1A, ASF1B, ASH1L, ASH2L, ASL, ASMT, ASNS, ASNSD1, ASPDH, ASS1, ASXL1,
ASXL2, ASXL3, ATAD2, ATF1, ATF2, ATF3, ATF4, ATF5, ATF6, ATF6B, ATF7, ATF7IP, ATF7IP2, ATG16L1, ATG16L2, ATG5, ATG7, ATIC, ATMIN, ATN1, ATOH1, ATOH7, ATOH8, ATP1B4, ATP5F1A,
ATP5F1B, ATP5F1C, ATP5F1D, ATP5F1E, ATP5IF1, ATP5MC1, ATP5MC2, ATP5MC3, ATP5ME, ATP5MF, ATP5MG, ATP5MGL, ATP5PB, ATP5PD, ATP5PF, ATP5PO, ATP6V0A1, ATP6V0A2, ATP6V0A4, ATRX, ATXN1, ATXN1L, ATXN3, ATXN3L, ATXN7,
ATXN7L3, AZIN1, AZIN2, BACH1, BACH2, BAHD1, BANP, BARHL1, BARHL2, BARX1, BARX2, BATF, BATF2, BATF3, BAZ1A, BAZ1B, BAZ2A, BAZ2B, BBOX1, BBX, BCAS3, BCL11A, BCL11B, BCL3, BCL6,
BCL9L, BCLAF1, BCOR, BCORL1, BDH2, BDP1, BHLHA15, BHLHA9, BHLHE22, BHLHE23, BHLHE40, BHLHE41, BIRC2, BIRC5, BMAL1, BMAL2, BMPR1A, BMPR2, BNC1, BNC2, BPTF, BRD2, BRD3, BRD4, BRD7,
BRD8, BRD9, BRDT, BRF1, BRF2, BRMS1, BRMS1L, BRPF1, BRWD1, BSX, BTF3, BTG2, BTK, BUD23, BZW1, C1D, C1QBP, C5AR1, CAD, CALCOCO1, CALCRL, CAMTA1, CAMTA2, CAND2, CARF,
CARM1, CARNS1, CASP8AP2, CASZ1, CAVIN1, CAVIN4, CBFA2T3, CBFB, CBX2, CBX3, CBX4, CBX6, CBX7, CBX8, CC2D1A, CC2D1B, CCAR1, CCDC59, CCDC85B, CCN2, CCNC, CCND1, CCNH, CCNK, CCNL1,
CCNL2, CCNT1, CCNT2, CDA, CDC40, CDC5L, CDC73, CDCA7, CDCA7L, CDK7, CDK8, CDK9, CDKN2B, CDKN2D, CDX2, CDX4, CDYL, CEBPA, CEBPB, CEBPD, CEBPE, CEBPG, CEBPZ, CENPF, CENPU,
CGAS, CGGBP1, CHAF1B, CHCHD10, CHCHD3, CHD1, CHD2, CHD3, CHD4, CHD5, CHD6, CHD7, CHD8, CHD9, CHDH, CHEK2, CHMP1A, CHRAC1, CHTOP, CHURC1, CIART, CIC, CIDEA, CIDEC, CIITA,
CIPC, CIRSR, CITED1, CITED2, CITED4, CLOCK, CLP1, CMPK1, CMPK2, CNBP, CNDP2, CNOT1, CNOT10, CNOT11, CNOT2, CNOT3, CNOT6, CNOT6L, CNOT7, CNOT8, CNOT9, COASY, COL4A2, COMMD1, COMMD10,
COMMD2, COMMD3, COMMD4, COMMD5, COMMD6, COMMD7, COMMD8, COMMD9, COPRS, COPS2, COPS5, COX10, COX15, CPOX, CPS1, CPSF1, CPSF2, CPSF3, CPSF7, CRCP, CREB1, CREB3, CREB3L1, CREB3L2, CREB3L3,
CREB3L4, CREB5, CREBBP, CREBL2, CREBRF, CREBZF, CREM, CRTC1, CRTC2, CRTC3, CRX, CRY1, CRY2, CSNK2A1, CSNK2A2, CSRNP1, CSRNP2, CSRNP3, CSTF1, CSTF2, CSTF3, CTBP1, CTBP2, CTCF, CTCFL,
CTDP1, CTNNB1, CTNND1, CTNND2, CTPS1, CTPS2, CTR9, CUX1, CUX2, CXXC1, CYP1B1, DACH2, DAPK3, DAXX, DBP, DCAF1, DCAKD, DCANP1, DCK, DCTD, DDAH2, DDC, DDI2, DDIT3, DDN,
DDX1, DDX17, DDX21, DDX3X, DDX5, DDX54, DEAF1, DEDD, DEDD2, DEK, DENND4A, DEPDC1, DGUOK, DHFR, DHFR2, DHODH, DHX36, DHX38, DIDO1, DLX5, DMAC2L, DMAP1, DMBX1, DMD, DMRT1,
DMRT2, DMRT3, DMRTA1, DMRTB1, DMRTC2, DMTF1, DNAJC2, DNMT1, DNTT, DNTTIP1, DNTTIP2, DPF1, DPF2, DPF3, DPPA2, DPPA4, DPRX, DPY30, DPYD, DR1, DRAP1, DRG1, DRGX, DTL, DTX1,
DTYMK, DUT, DUX1, DUX4L4, DUXA, DVL1, DVL2, DYNLL1, E2F1, E2F2, E2F3, E2F4, E2F5, E2F6, E2F7, E2F8, E4F1, EAF1, EAF2, EBF1, EBF2, EBF3, EBF4, ECD, EDF1,
EDRF1, EED, EEF1A1, EEF1D, EFCAB6, EGR1, EGR2, EGR3, EGR4, EHF, EID1, EID2, EID2B, EID3, EIF2AK2, ELF1, ELF2, ELF3, ELF4, ELF5, ELK1, ELK3, ELK4, ELL, ELL2,
ELL3, ELOA, ELOA2, ELOA3BP, ELOA3DP, ELOB, ELOC, ELOF1, ELP1, ELP2, ELP3, ELP4, ELP5, ELP6, EMSY, ENO1, ENTPD8, ENY2, EOMES, EP300, EPAS1, EPC1, EPC2, ERBB2, ERBB4,
ERCC2, ERCC3, ERCC6, EREG, ERF, ERG, ERN1, ERN2, ESF1, ESR1, ESR2, ESRRA, ESRRB, ESRRG, ESX1, ETS1, ETS2, ETV1, ETV2, ETV3, ETV3L, ETV4, ETV5, ETV6, ETV7,
EWSR1, EYA1, EYA2, EYA3, EYA4, EZH1, EZH2, FAAP20, FAM120B, FAM170A, FASLG, FECH, FERD3L, FEV, FEZF1, FEZF2, FGFR1, FHIT, FHL2, FIGLA, FIZ1, FLAD1, FLI1, FLII, FLNA,
FOS, FOSB, FOSL1, FOSL2, FOXA1, FOXA2, FOXA3, FOXB1, FOXB2, FOXC1, FOXC2, FOXD1, FOXD2, FOXD3, FOXD4, FOXD4L1, FOXD4L3, FOXD4L4, FOXD4L5, FOXD4L6, FOXE1, FOXE3, FOXF1, FOXF2, FOXG1,
FOXH1, FOXI1, FOXI2, FOXI3, FOXJ1, FOXJ2, FOXJ3, FOXK1, FOXK2, FOXL1, FOXL2, FOXM1, FOXN1, FOXN2, FOXN3, FOXN4, FOXO1, FOXO3, FOXO4, FOXP1, FOXP2, FOXP3, FOXP4, FOXQ1, FOXR1,
FOXR2, FOXS1, FPGS, FRYL, FSTL3, FUBP1, FUBP3, FURIN, FXN, GABPA, GABPB1, GABPB2, GARS1, GART, GATA1, GATA2, GATA3, GATA4, GATA5, GATA6, GATAD2A, GATAD2B, GBA1, GBX1, GBX2,
GCFC2, GCH1, GCHFR, GCLC, GCLM, GCM1, GCM2, GFI1, GFI1B, GFPT1, GFPT2, GFUS, GGCT, GGT1, GGT5, GGT6, GGT7, GLI1, GLI2, GLI3, GLIS1, GLIS2, GLIS3, GMDS, GMEB1,
GMEB2, GMPPA, GMPPB, GMPR, GMPR2, GMPS, GNPNAT1, GPBP1, GPBP1L1, GRHL1, GRHL2, GRHL3, GSS, GSX1, GSX2, GTF2A1, GTF2A1L, GTF2A2, GTF2B, GTF2E1, GTF2E2, GTF2F1, GTF2F2, GTF2H1, GTF2H3,
GTF2H4, GTF2H5, GTF2I, GTF2IRD1, GTF2IRD2, GTF2IRD2B, GTF3A, GTF3C1, GTF3C2, GTF3C3, GTF3C4, GTF3C5, GTF3C6, GUCA2B, GUCY1A1, GUCY1A2, GUCY1B1, GUCY2C, GUCY2D, GUCY2F, GUK1, GZF1, HAAO, HABP4, HACE1,
HAGH, HAND1, HAND2, HBP1, HCFC1, HDAC1, HDAC10, HDAC11, HDAC2, HDAC3, HDAC4, HDAC5, HDAC6, HDAC7, HDAC8, HDAC9, HDC, HDGF, HDGFL2, HELB, HELLS, HELT, HELZ2, HES1, HES2,
HES3, HES4, HES5, HES6, HES7, HESX1, HEXIM1, HEXIM2, HEY1, HEY2, HEYL, HHEX, HIC1, HIC2, HIF1A, HIF1AN, HIF3A, HINFP, HINT1, HIP1, HIPK1, HIPK2, HIPK3, HIRA, HIVEP1,
HIVEP2, HIVEP3, HLF, HLTF, HLX, HMBOX1, HMBS, HMG20A, HMG20B, HMGA1, HMGA2, HMGN5, HMX1, HMX2, HMX3, HNF1A, HNF1B, HNF4A, HNF4G, HNRNPD, HNRNPDL, HNRNPK, HNRNPUL1, HOMEZ, HOPX,
HOXA1, HOXA10, HOXA11, HOXA13, HOXA2, HOXA3, HOXA4, HOXA5, HOXA6, HOXA7, HOXA9, HOXB1, HOXB13, HOXB2, HOXB3, HOXB4, HOXB5, HOXB6, HOXB7, HOXB8, HOXB9, HOXC10, HOXC11, HOXC12, HOXC13,
HOXC4, HOXC5, HOXC6, HOXC8, HOXC9, HOXD1, HOXD10, HOXD11, HOXD12, HOXD13, HOXD3, HOXD4, HOXD8, HOXD9, HPRT1, HR, HSF1, HSF2, HSF2BP, HSF4, HSF5, HSPA8, HTATSF1, HTR2B, HTR2C,
HTT, IBA57, ICE1, ICE2, ID1, ID2, ID3, ID4, IFI16, IFT57, IGHMBP2, IKBKG, IKZF1, IKZF2, IKZF3, IKZF4, IKZF5, IL16, IL33, ILF2, ILF3, IMPDH1, IMPDH2, ING2, ING3,
ING5, INO80B, INO80C, INO80D, INO80E, INSM1, INSM2, IRAK1BP1, IREB2, IRF1, IRF2, IRF2BP1, IRF2BP2, IRF3, IRF4, IRF5, IRF6, IRF7, IRF8, IRF9, IRX3, IRX5, ISX, ITGB1BP1, ITGB3BP,
IVNS1ABP, IWS1, JADE1, JARID2, JAZF1, JDP2, JMJD1C, JMJD6, JUN, JUNB, JUND, KANK1, KANK2, KARS1, KAT2A, KAT2B, KAT5, KAT6A, KAT6B, KAT7, KAT8, KCNIP3, KCTD1, KDM1A, KDM1B,
KDM2A, KDM2B, KDM3A, KDM3B, KDM4A, KDM4B, KDM4C, KDM4D, KDM4E, KDM5A, KDM5B, KDM5C, KDM7A, KDM8, KEAP1, KHDRBS1, KHDRBS2, KHDRBS3, KHSRP, KLF1, KLF10, KLF11, KLF12, KLF13, KLF15,
KLF16, KLF17, KLF2, KLF3, KLF4, KLF5, KLF6, KLF7, KLF8, KLF9, KLHL31, KMO, KMT2A, KMT2B, KMT2C, KMT2D, KMT2E, KMT5A, KMT5B, KMT5C, KYNU, L3MBTL1, L3MBTL2, L3MBTL3, L3MBTL4,
LBH, LBX1, LBX2, LCOR, LCORL, LDB1, LDHC, LEF1, LEO1, LHX1, LHX2, LHX3, LHX4, LHX5, LHX6, LHX8, LIF, LIG1, LIG3, LIG4, LIMD1, LIN52, LIN54, LIN9, LITAF,
LMCD1, LMO2, LMO3, LMO4, LMX1A, LMX1B, LOXL2, LPIN1, LPIN2, LPXN, LRIF1, LRPPRC, LRRFIP1, LSM10, LSM11, LTF, LYL1, LZTS1, MACC1, MAD2L2, MAF, MAF1, MAFA, MAFB, MAFF,
MAFG, MAFK, MAGEA1, MAGOH, MAK, MAML1, MAML2, MAML3, MAMLD1, MAMSTR, MAP2K6, MAP3K7, MAP3K9, MAPDA, MAPK1, MAPK11, MAPK12, MAPK13, MAPK14, MAPK3, MAT1A, MAT2A, MAT2B, MAX, MAZ,
MBD1, MBD2, MBD3, MBD3L1, MBD3L3, MBD3L4, MBTD1, MCIDAS, MCRS1, MCTS1, MDFIC, ME1, MEAF6, MECOM, MECP2, MED1, MED10, MED11, MED12, MED12L, MED13, MED13L, MED14, MED15, MED16,
MED17, MED18, MED19, MED20, MED21, MED22, MED23, MED24, MED25, MED26, MED27, MED28, MED29, MED30, MED31, MED4, MED6, MED7, MED8, MED9, MEF2A, MEF2C, MEF2D, MEIS1, MEIS2,
MEN1, MEOX1, MEOX2, MESP1, MESP2, MGA, MGST2, MIDEAS, MIER1, MIER2, MIER3, MITF, MIXL1, MKX, MLF1, MLLT1, MLLT10, MLLT3, MLX, MLXIP, MLXIPL, MMAA, MMAB, MMACHC, MMP7,
MMS19, MNAT1, MNDA, MNT, MNX1, MORF4L1, MORF4L2, MOV10, MPHOSPH8, MPI, MRGBP, MRPL12, MRPS26, MRTFA, MRTFB, MSC, MSGN1, MSL3, MSX1, MSX2, MT-ATP6, MT-ATP8, MTA1, MTAP, MTERF1,
MTERF2, MTERF3, MTERF4, MTF1, MTHFD1, MTHFD1L, MTHFD2, MTHFD2L, MTPAP, MXD1, MXD3, MXD4, MXI1, MYB, MYBBP1A, MYBL1, MYBL2, MYC, MYCBP, MYCBP2, MYEF2, MYF5, MYF6, MYNN, MYOCD,
MYOD1, MYOG, MYPOP, MYRF, MYSM1, MYT1, MYT1L, MZF1, NAA15, NAB1, NAB2, NACA, NACC1, NACC2, NADK, NADK2, NADSYN1, NAGS, NAMPT, NANOG, NAPRT, NAT14, NCBP1, NCBP2, NCOA1,
NCOA2, NCOA3, NCOA4, NCOA5, NCOA6, NCOA7, NCOR1, NCOR2, NDN, NDUFA10, NEDD4L, NELFA, NELFB, NELFCD, NELFE, NEUROD1, NEUROD2, NEUROD4, NEUROD6, NEUROG1, NEUROG2, NEUROG3, NEXMIF, NFAT5, NFATC1,
NFATC2, NFATC3, NFATC4, NFE2, NFE2L1, NFE2L2, NFE2L3, NFE4, NFIA, NFIB, NFIC, NFIL3, NFIX, NFKB1, NFKB2, NFKBIB, NFKBIZ, NFRKB, NFX1, NFXL1, NFYA, NFYB, NFYC, NHLH1, NHLH2,
NIF3L1, NIFK, NIPSNAP2, NKAP, NKRF, NKX2-1, NKX2-2, NKX2-3, NKX2-5, NKX2-6, NKX2-8, NKX3-1, NKX3-2, NKX6-1, NKX6-3, NLK, NME1, NME3, NME4, NME5, NME6, NME7, NME8, NME9, NMI,
NMNAT1, NMNAT2, NMNAT3, NMRK1, NMRK2, NOBOX, NOC2L, NOCT, NOL11, NONO, NOS1, NOS2, NOS3, NOTCH1, NOTCH2, NOTCH3, NOTCH4, NOTO, NPAS1, NPAS2, NPAS3, NPAS4, NPAT, NPM3, NPPA,
NPPB, NPPC, NPR1, NPR2, NQO1, NR0B1, NR0B2, NR1D1, NR1D2, NR1H2, NR1H3, NR1H4, NR1I2, NR1I3, NR2C1, NR2C2, NR2C2AP, NR2E1, NR2E3, NR2F1, NR2F2, NR2F6, NR3C1, NR3C2, NR4A1,
NR4A2, NR4A3, NR5A1, NR5A2, NR6A1, NRBF2, NRBP1, NRF1, NRIP1, NRIP2, NRL, NSD1, NSD2, NSD3, NT5E, NUDT21, NUP107, NUP133, NUP153, NUP155, NUP160, NUP188, NUP205, NUP210, NUP214,
NUP35, NUP37, NUP42, NUP43, NUP50, NUP54, NUP58, NUP62, NUP85, NUP88, NUP93, NUP98, NUPR1, OAZ1, OAZ2, OAZ3, ODC1, OLIG1, OLIG2, OLIG3, ONECUT1, ONECUT2, ONECUT3, OPLAH, OSR1,
OTC, OTP, OVOL1, OVOL2, OVOL3, P2RX4, PA2G4, PABPN1, PADI4, PAF1, PAICS, PANK1, PANK2, PANK3, PANK4, PAOX, PAPOLA, PAPOLB, PAPSS1, PAPSS2, PARP1, PARP14, PARP15, PATZ1, PAWR,
PAX1, PAX2, PAX3, PAX4, PAX5, PAX6, PAX7, PAX8, PAX9, PAXBP1, PAXIP1, PBRM1, PBX1, PBX2, PBX3, PBX4, PCBD1, PCBD2, PCF11, PCGF1, PCGF2, PCGF3, PCGF5, PCGF6, PCLAF,
PCNA, PCSK1, PCSK5, PDPK1, PDX1, PDXK, PEG3, PELP1, PER1, PER2, PER3, PERM1, PFAS, PGM3, PGR, PHB1, PHB2, PHF1, PHF10, PHF11, PHF12, PHF19, PHF2, PHF20, PHF21A,
PHF3, PHF5A, PHF6, PHF8, PHOX2A, PHOX2B, PHRF1, PHTF1, PHTF2, PIAS1, PIAS2, PIAS3, PIAS4, PIR, PITX1, PITX2, PITX3, PKLR, PKN1, PKN2, PKNOX1, PLAG1, PLAGL1, PLAGL2, PML,
PMM1, PMM2, PNKD, PNN, PNP, PNPO, PNRC1, PNRC2, POLA1, POLA2, POLB, POLD1, POLD2, POLD3, POLD4, POLE, POLE2, POLE3, POLE4, POLG, POLG2, POLH, POLI, POLK, POLL,
POLM, POLN, POLQ, POLR1A, POLR1B, POLR1C, POLR1D, POLR1E, POLR1F, POLR1G, POLR1H, POLR2A, POLR2B, POLR2C, POLR2D, POLR2E, POLR2F, POLR2G, POLR2H, POLR2I, POLR2J, POLR2K, POLR2L, POLR2M, POLR3A,
POLR3B, POLR3C, POLR3D, POLR3F, POLR3G, POLR3GL, POLR3H, POLR3K, POLRMT, POM121, POU1F1, POU2AF1, POU2F1, POU2F2, POU2F3, POU3F1, POU3F2, POU3F3, POU3F4, POU4F1, POU4F2, POU5F1, POU5F1B, POU5F2, POU6F1,
POU6F2, PPARA, PPARD, PPARG, PPARGC1A, PPARGC1B, PPAT, PPCDC, PPCS, PPM1A, PPOX, PPP1R10, PPP1R13L, PPP1R1B, PPP1R8, PPP5C, PPRC1, PQBP1, PRAME, PRDM1, PRDM10, PRDM12, PRDM13, PRDM14, PRDM15,
PRDM16, PRDM2, PRDM4, PRDM5, PRDM6, PRDM8, PRDM9, PREB, PRG3, PRIM1, PRIM2, PRIMPOL, PRKAA1, PRKAA2, PRKAG2, PRKCB, PRKN, PRMT5, PRMT6, PRMT7, PROX1, PROX2, PRPS1, PRPS1L1, PRPS2,
PRPSAP1, PRPSAP2, PRR13, PRTFDC1, PSAT1, PSIP1, PSMC5, PSPC1, PSTK, PTF1A, PTGER3, PTH, PTMA, PTOV1, PTPN14, PTS, PTTG1, PUF60, PURA, PURB, PWP1, QDPR, QPRT, QTRT1, QTRT2,
RAE1, RAMP2, RANBP2, RARA, RARB, RARG, RASL11A, RAX, RAX2, RB1, RB1CC1, RBBP4, RBBP5, RBBP7, RBL1, RBL2, RBM15B, RBM39, RBM8A, RBMX, RBPJ, RBPJL, RBPMS, RCBTB1, RCOR1,
RCOR2, RCOR3, REL, RELA, RELB, RERE, REST, REV1, REV3L, RFC1, RFC3, RFK, RFX1, RFX2, RFX3, RFX4, RFX5, RFX6, RFX8, RFXANK, RGS12, RHOXF1, RING1, RIOX1, RIOX2,
RIPPLY1, RIPPLY3, RLF, RLIM, RNASEH1, RNASEK, RNF10, RNF111, RNF14, RNF2, RNF4, RNGTT, RNMT, RNPS1, RO60, RORA, RORC, RP2, RPAP1, RPAP2, RPL10, RPL10A, RPL11, RPL12, RPL13,
RPL13A, RPL14, RPL15, RPL18, RPL18A, RPL19, RPL21, RPL22, RPL23, RPL23A, RPL24, RPL26, RPL26L1, RPL27, RPL27A, RPL28, RPL29, RPL3, RPL30, RPL31, RPL32, RPL34, RPL35, RPL35A, RPL36,
RPL36A, RPL37, RPL37A, RPL38, RPL39, RPL3L, RPL4, RPL41, RPL5, RPL6, RPL7, RPL7A, RPL8, RPL9, RPLP0, RPLP1, RPLP2, RPRD1B, RPS10, RPS11, RPS12, RPS13, RPS14, RPS15, RPS15A,
RPS16, RPS17, RPS18, RPS19, RPS2, RPS20, RPS21, RPS23, RPS24, RPS25, RPS27, RPS27A, RPS28, RPS29, RPS3, RPS3A, RPS4X, RPS4Y1, RPS5, RPS6, RPS7, RPS8, RPS9, RPSA, RRAGC,
RREB1, RRM1, RRM2, RRM2B, RRN3, RRP8, RSAD1, RSF1, RTF1, RTRAF, RUNX1, RUNX1T1, RUNX2, RUNX3, RUVBL1, RUVBL2, RXRA, RXRB, RXRG, RYBP, SAFB, SAFB2, SALL1, SALL2, SALL3,
SALL4, SAMD4B, SAMD8, SAP130, SAP18, SAP25, SAP30, SAP30BP, SAP30L, SARNP, SARS1, SARS2, SAT1, SATB1, SATB2, SBNO2, SCAF1, SCAI, SCAND1, SCMH1, SCML1, SCML2, SCML4, SCRT1, SCRT2,
SCX, SCYL1, SEC14L2, SEH1L, SEPSECS, SERPINE1, SERTAD1, SERTAD2, SERTAD3, SETD1A, SETD1B, SETD2, SETD3, SETD7, SETDB1, SETSIP, SETX, SF1, SFMBT1, SFPQ, SFSWAP, SGF29, SGMS1, SGMS2, SHMT1,
SHOX, SIM1, SIM2, SIN3A, SIN3B, SIRT1, SIRT2, SIRT7, SIX1, SIX3, SIX4, SIX5, SKI, SKIC8, SKIL, SKOR1, SKOR2, SLBP, SLC11A2, SLC25A13, SLC25A15, SLC25A2, SLC25A33, SLC25A38, SLC25A39,
SLC26A1, SLC26A2, SLC2A4RG, SLC30A9, SLC35B2, SLC35B3, SLC35D1, SLC7A2, SLIRP, SLTM, SMAD1, SMAD2, SMAD3, SMAD4, SMAD5, SMAD6, SMAD7, SMAD9, SMARCA1, SMARCA2, SMARCA4, SMARCA5, SMARCB1, SMARCC1, SMARCC2,
SMARCD2, SMARCD3, SMOX, SMS, SMURF2, SMYD1, SMYD2, SNAI2, SNAI3, SNAPC1, SNAPC2, SNAPC3, SNAPC4, SNAPC5, SND1, SNF8, SNRPB, SNRPD3, SNRPE, SNRPF, SNRPG, SNW1, SOHLH1, SOX1, SOX10,
SOX11, SOX12, SOX13, SOX14, SOX15, SOX17, SOX18, SOX2, SOX21, SOX3, SOX30, SOX4, SOX5, SOX6, SOX7, SOX8, SOX9, SP1, SP100, SP110, SP2, SP3, SP4, SP5, SP6,
SP7, SP8, SP9, SPATA22, SPATA24, SPDEF, SPEN, SPI1, SPIB, SPIC, SPIN1, SPOCD1, SPR, SPRTN, SPTA1, SPTB, SPTLC1, SPTLC2, SPZ1, SRA1, SRCAP, SREBF1, SREBF2, SRF, SRFBP1,
SRM, SRRM1, SRRT, SRSF1, SRSF11, SRSF2, SRSF3, SRSF4, SRSF5, SRSF6, SRSF7, SRSF9, SRY, SS18, SS18L1, SSBP3, SSRP1, SSX1, SSX3, SSX5, SSX7, ST18, STAT1, STAT2, STAT3,
STAT4, STAT5A, STAT5B, STAT6, STOML2, SUB1, SUCLA2, SUDS3, SULT1A2, SUPT16H, SUPT3H, SUPT4H1, SUPT5H, SUPT6H, SUPT7L, SURF1, SUV39H1, SUV39H2, SUZ12, SYCP1, TAAR1, TADA1, TADA2A, TADA2B, TADA3,
TAF1, TAF10, TAF11, TAF12, TAF13, TAF1A, TAF1B, TAF1C, TAF1D, TAF1L, TAF2, TAF3, TAF4, TAF4B, TAF5, TAF5L, TAF6, TAF6L, TAF7, TAF8, TAF9, TAF9B, TAL1, TAL2, TARDBP,
TBL1X, TBL1XR1, TBL1Y, TBP, TBPL1, TBPL2, TBR1, TBX1, TBX10, TBX15, TBX18, TBX19, TBX2, TBX20, TBX21, TBX22, TBX3, TBX4, TBX5, TBX6, TBXT, TCEA1, TCEA2, TCEA3, TCEAL1,
TCEAL2, TCEAL3, TCEAL4, TCEAL5, TCEAL7, TCEAL8, TCEANC, TCEANC2, TCERG1, TCF12, TCF15, TCF19, TCF20, TCF21, TCF24, TCF25, TCF3, TCF4, TCF7, TCF7L1, TCF7L2, TCFL5, TCIRG1, TCOF1, TCP10L,
TDG, TEAD1, TEAD2, TEAD3, TEAD4, TEF, TEFM, TENM1, TENT4A, TENT4B, TERF2IP, TERT, TET1, TEX12, TFAM, TFAP2A, TFAP2B, TFAP2C, TFAP2D, TFAP2E, TFAP4, TFB1M, TFB2M, TFCP2, TFCP2L1,
TFDP1, TFDP2, TFDP3, TFE3, TFEB, TFEC, TFPT, TGFB1, TGFB1I1, TGIF1, TGIF2LX, TGIF2LY, TGS1, THAP1, THAP11, THAP7, THOC1, THRA, THRAP3, THRB, THRSP, TIMELESS, TK1, TK2, TLE1,
TLE2, TLE3, TLE4, TLE5, TLX2, TMEM14C, TMEM18, TMF1, TMLHE, TNIP2, TOPORS, TOX2, TOX3, TP53, TP53BP1, TP53INP1, TP53INP2, TP63, TP73, TPH1, TPH2, TPK1, TPR, TRAF7, TRAPPC2,
TRERF1, TRIB3, TRIM22, TRIM24, TRIM27, TRIM28, TRIM29, TRIM33, TRIM37, TRIP11, TRIP13, TRIP4, TRIP6, TRNP1, TRPS1, TRRAP, TSC22D1, TSC22D4, TSHZ1, TSHZ2, TSHZ3, TSPO, TSPYL2, TTF1, TTF2,
TTLL5, TWIST1, TWIST2, TWNK, TXK, TXLNG, TXN, TXNIP, TYMP, TYMS, U2AF2, UAP1, UBA52, UBB, UBC, UBE2D1, UBE2D3, UBE2L3, UBP1, UBTF, UCHL5, UCK1, UCK2, UCKL1, UCN2,
UGDH, UGP2, UHRF1, UIMC1, UMPS, UNCX, UPF3B, UPP1, UPP2, UPRT, URAD, URI1, UROD, UROS, USF1, USF2, USP16, USP21, USP22, USP9X, UTF1, UTP4, UXS1, UXT, VAX1,
VAX2, VCP, VDR, VEZF1, VGLL1, VGLL2, VGLL3, VGLL4, VIPAS39, VOPP1, VPS25, VPS36, VPS72, VPS9D1, VSX1, VSX2, WAC, WASL, WDR5, WRN, WRNIP1, WT1, WTIP, WWC1, WWTR1,
XAB2, XBP1, XRCC5, XRCC6, XRN2, YAF2, YAP1, YBX1, YBX2, YBX3, YEATS4, YLPM1, YY1, YY1AP1, YY2, ZBED6, ZBTB1, ZBTB10, ZBTB11, ZBTB12, ZBTB14, ZBTB16, ZBTB17, ZBTB18, ZBTB2,
ZBTB20, ZBTB21, ZBTB22, ZBTB24, ZBTB25, ZBTB26, ZBTB3, ZBTB32, ZBTB33, ZBTB34, ZBTB35, ZBTB37, ZBTB38, ZBTB39, ZBTB4, ZBTB40, ZBTB41, ZBTB42, ZBTB43, ZBTB44, ZBTB45, ZBTB46, ZBTB47, ZBTB48, ZBTB49,
ZBTB5, ZBTB6, ZBTB7A, ZBTB7B, ZBTB8A, ZBTB8B, ZBTB9, ZC3H8, ZCCHC12, ZEB1, ZEB2, ZFAT, ZFHX2, ZFHX3, ZFHX4, ZFP1, ZFP14, ZFP2, ZFP28, ZFP3, ZFP30, ZFP37, ZFP41, ZFP42, ZFP57,
ZFP62, ZFP64, ZFP69, ZFP69B, ZFP82, ZFP90, ZFP92, ZFPM1, ZFPM2, ZFX, ZFY, ZGLP1, ZGPAT, ZHX1, ZHX2, ZHX3, ZIC1, ZIC2, ZIC3, ZIK1, ZIM2, ZIM3, ZKSCAN1, ZKSCAN2, ZKSCAN3,
ZKSCAN4, ZKSCAN5, ZKSCAN7, ZKSCAN8, ZMIZ1, ZMIZ2, ZMYM2, ZMYND11, ZMYND15, ZNF10, ZNF100, ZNF101, ZNF107, ZNF112, ZNF114, ZNF117, ZNF12, ZNF121, ZNF124, ZNF132, ZNF133, ZNF134, ZNF135, ZNF136, ZNF138,
ZNF14, ZNF140, ZNF141, ZNF142, ZNF143, ZNF148, ZNF154, ZNF155, ZNF157, ZNF16, ZNF160, ZNF165, ZNF169, ZNF17, ZNF174, ZNF175, ZNF18, ZNF180, ZNF181, ZNF182, ZNF184, ZNF189, ZNF19, ZNF195, ZNF197,
ZNF2, ZNF20, ZNF200, ZNF202, ZNF205, ZNF208, ZNF211, ZNF212, ZNF213, ZNF214, ZNF215, ZNF217, ZNF219, ZNF22, ZNF221, ZNF222, ZNF223, ZNF224, ZNF225, ZNF226, ZNF227, ZNF229, ZNF23, ZNF230, ZNF232,
ZNF233, ZNF234, ZNF235, ZNF236, ZNF239, ZNF24, ZNF248, ZNF25, ZNF250, ZNF251, ZNF253, ZNF254, ZNF256, ZNF257, ZNF26, ZNF260, ZNF263, ZNF264, ZNF266, ZNF267, ZNF268, ZNF273, ZNF274, ZNF275, ZNF276,
ZNF277, ZNF28, ZNF280A, ZNF280B, ZNF280C, ZNF280D, ZNF281, ZNF282, ZNF283, ZNF284, ZNF285, ZNF286A, ZNF286B, ZNF287, ZNF292, ZNF296, ZNF3, ZNF30, ZNF300, ZNF302, ZNF304, ZNF311, ZNF316, ZNF317, ZNF318,
ZNF319, ZNF32, ZNF320, ZNF322, ZNF324, ZNF324B, ZNF326, ZNF329, ZNF331, ZNF333, ZNF334, ZNF335, ZNF337, ZNF33A, ZNF33B, ZNF34, ZNF341, ZNF343, ZNF345, ZNF347, ZNF35, ZNF350, ZNF354A, ZNF354B, ZNF354C,
ZNF358, ZNF362, ZNF366, ZNF367, ZNF37A, ZNF382, ZNF383, ZNF384, ZNF385A, ZNF391, ZNF394, ZNF395, ZNF396, ZNF397, ZNF398, ZNF404, ZNF407, ZNF408, ZNF41, ZNF410, ZNF414, ZNF415, ZNF416, ZNF417, ZNF418,
ZNF419, ZNF420, ZNF423, ZNF425, ZNF426, ZNF429, ZNF43, ZNF430, ZNF431, ZNF432, ZNF433, ZNF436, ZNF438, ZNF439, ZNF44, ZNF440, ZNF441, ZNF442, ZNF443, ZNF444, ZNF445, ZNF446, ZNF449, ZNF45, ZNF451,
ZNF454, ZNF460, ZNF461, ZNF462, ZNF467, ZNF468, ZNF469, ZNF470, ZNF471, ZNF473, ZNF479, ZNF48, ZNF480, ZNF483, ZNF484, ZNF485, ZNF486, ZNF488, ZNF490, ZNF491, ZNF492, ZNF493, ZNF496, ZNF497, ZNF500,
ZNF501, ZNF502, ZNF503, ZNF506, ZNF507, ZNF510, ZNF511, ZNF512, ZNF512B, ZNF513, ZNF514, ZNF516, ZNF517, ZNF518A, ZNF518B, ZNF519, ZNF521, ZNF524, ZNF526, ZNF527, ZNF528, ZNF529, ZNF530, ZNF532, ZNF534,
ZNF536, ZNF540, ZNF541, ZNF543, ZNF544, ZNF546, ZNF547, ZNF548, ZNF549, ZNF550, ZNF551, ZNF552, ZNF554, ZNF555, ZNF556, ZNF557, ZNF558, ZNF559, ZNF560, ZNF561, ZNF562, ZNF563, ZNF564, ZNF565, ZNF566,
ZNF567, ZNF568, ZNF569, ZNF57, ZNF570, ZNF571, ZNF572, ZNF573, ZNF574, ZNF575, ZNF576, ZNF577, ZNF578, ZNF579, ZNF580, ZNF581, ZNF582, ZNF583, ZNF584, ZNF585A, ZNF585B, ZNF586, ZNF587, ZNF592, ZNF593,
ZNF594, ZNF596, ZNF597, ZNF599, ZNF600, ZNF605, ZNF606, ZNF607, ZNF610, ZNF611, ZNF613, ZNF614, ZNF615, ZNF616, ZNF618, ZNF619, ZNF620, ZNF621, ZNF623, ZNF624, ZNF625, ZNF626, ZNF627, ZNF628, ZNF629,
ZNF630, ZNF638, ZNF639, ZNF641, ZNF644, ZNF646, ZNF648, ZNF649, ZNF652, ZNF653, ZNF654, ZNF655, ZNF658, ZNF660, ZNF662, ZNF664, ZNF665, ZNF667, ZNF668, ZNF669, ZNF670, ZNF671, ZNF672, ZNF674, ZNF675,
ZNF676, ZNF677, ZNF679, ZNF680, ZNF681, ZNF682, ZNF683, ZNF684, ZNF687, ZNF688, ZNF689, ZNF69, ZNF692, ZNF696, ZNF697, ZNF699, ZNF7, ZNF70, ZNF700, ZNF701, ZNF703, ZNF705A, ZNF705D, ZNF705G, ZNF707,
ZNF708, ZNF709, ZNF71, ZNF710, ZNF711, ZNF713, ZNF714, ZNF716, ZNF718, ZNF721, ZNF726, ZNF727, ZNF729, ZNF730, ZNF732, ZNF735, ZNF736, ZNF737, ZNF74, ZNF740, ZNF746, ZNF749, ZNF750, ZNF75A, ZNF75D,
ZNF76, ZNF761, ZNF763, ZNF764, ZNF765, ZNF766, ZNF768, ZNF77, ZNF770, ZNF771, ZNF772, ZNF773, ZNF774, ZNF775, ZNF776, ZNF777, ZNF778, ZNF780A, ZNF780B, ZNF781, ZNF782, ZNF784, ZNF785, ZNF786, ZNF787,
ZNF789, ZNF79, ZNF790, ZNF791, ZNF792, ZNF793, ZNF799, ZNF8, ZNF80, ZNF800, ZNF805, ZNF808, ZNF81, ZNF812P, ZNF813, ZNF816, ZNF821, ZNF823, ZNF827, ZNF829, ZNF83, ZNF835, ZNF836, ZNF837, ZNF84,
ZNF841, ZNF844, ZNF845, ZNF846, ZNF85, ZNF850, ZNF860, ZNF862, ZNF865, ZNF875, ZNF878, ZNF879, ZNF883, ZNF891, ZNF90, ZNF91, ZNF92, ZNF93, ZNF98, ZNF99, ZSCAN1, ZSCAN10, ZSCAN16, ZSCAN18, ZSCAN2,
ZSCAN20, ZSCAN21, ZSCAN22, ZSCAN23, ZSCAN25, ZSCAN26, ZSCAN29, ZSCAN30, ZSCAN31, ZSCAN32, ZSCAN4, ZSCAN5A, ZSCAN5B, ZSCAN9, ZXDA, ZXDB, ZXDC, ZZZ3

Gene set: cellular nitrogen compound biosynthetic process
The chemical reactions and pathways resulting in the formation of organic and inorganic nitrogenous compounds. (Gene Ontology, GO_0044271)
Link: http://amigo.geneontology.org/amigo/term/GO:0044271
